embryonic prothoracic segment
Drosophila melanogaster, Alliance of Genome Resources curated wild-type expression

Prothoracic segment of the embryo.

Identifier: FBbt:00000168
Parent terms: is a prothoracic segment; is a embryonic thoracic segment
Child terms with annotated genes: embryonic prothoracic neuromere (1); dorsal prothoracic disc primordium (1); ventral prothoracic disc primordium (1)

Genes expressed here (7):
- al (aristaless): (embryonic stage 13, RNA in situ) PMID:8098308
- Antp (Antennapedia): (embryonic stage, immunohistochemistry) PMID:3093083
- dib (disembodied): (embryonic stage 14, RNA in situ) PMID:10976044; (embryonic stage 15, RNA in situ) PMID:10976044; 2 more
- FMRFaR (FMRFamide Receptor): (embryonic stage 16, RNA in situ) PMID:23010511; (embryonic stage 17, RNA in situ) PMID:23010511
- jing (jing): (embryonic stage, RNA in situ) PMID:8104141
- pb (proboscipedia): (embryonic stage 12, immunohistochemistry) PMID:10978284
- Scr (Sex combs reduced): (embryonic stage 9, RNA in situ) PMID:22393361; (embryonic stage, immunohistochemistry) PMID:7498737; 7 more

Further genes annotated to more specific terms (2):
- Dll (Distal-less)
- Wnt5 (Wnt oncogene analog 5)
